Organism: Mus musculus
Source: miEAA, GO Annotations indirect mature

microRNAs (4):
mmu-miR-122-5p mmu-miR-186-5p mmu-miR-329-3p mmu-miR-362-3p

microRNA set: positive regulation of cell-cell adhesion mediated by integrin (GO:0033634)
